Organism: Homo sapiens
Source: MSigDB 2026.2.Hs, KEGG MEDICUS pathways

Members (8):
- EIF2B1 (eukaryotic translation initiation factor 2B subunit alpha)
- EIF2B2 (eukaryotic translation initiation factor 2B subunit beta)
- EIF2B3 (eukaryotic translation initiation factor 2B subunit gamma)
- EIF2B4 (eukaryotic translation initiation factor 2B subunit delta)
- EIF2B5 (eukaryotic translation initiation factor 2B subunit epsilon)
- EIF2S1 (eukaryotic translation initiation factor 2 subunit alpha)
- EIF2S2 (eukaryotic translation initiation factor 2 subunit beta)
- EIF2S3 (eukaryotic translation initiation factor 2 subunit gamma)

Gene list: KEGG_MEDICUS_REFERENCE_FORMATION_OF_THE_TERNARY_COMPLEX_TC_FOR_RIBOSOMAL_TRANSLATION_INITIATION
Pathway Definition from KEGG: eIF2+GDP -- EIF2B -> eIF2+GTP == Met-tRNAi. Formation of the ternary complex (TC) for ribosomal translation initiation. Pathway ID: N02046. Pathway type: Reference. Pathway class: nt06552 Integrated stress response (ISR) signaling pathway.
Exact source: N02046
